PMC7426400-Data Sheet 1.docx-21-BACH1 BACH1
Homo sapiens, Enrichr library Rummagene transcription factors

Study: PMC7426400
Set type: gene sets mined from supplementary tables of open-access papers
Resource: https://rummagene.com/

Genes (11):
CREBBP, ELK1, FOSL2, HDAC1, KAT2B, NCOR1, PML, SMARCA4, SRF, TBP, ZBTB7A
